Gene list: Mast cell - Skin
Species: Homo sapiens
Database: Enrichr library HuBMAP ASCTplusB augmented 2022
Set type: marker genes of a cell type
Resource: https://hubmapconsortium.github.io/ccf-asct-reporter/

Genes (103):
HDC, PKHD1L1, TDRD10, MYCT1, PDE1B, SIGLEC1, COL6A5, MPEG1, P2RX1, CA6, HPGDS, RASGRP4, F13A1, CFTR, AVPR1A, LILRB4, LILRB5, ANGPTL5, CD300LG, SLC60A1, CCL14, NFAM1, ADGRE4P, SPARCL1, GPR34,
BTNL9, MS4A2, AXIN2, COL28A1, RGS13, TAL1, SLCO2B1, LRRC25, ACSM5, TLR7, MS4A6A, NCKAP1L, SLC5A9, ELMOD1, C7, CCR3, XCR1, EMCN, FPR3, KIT, ITPRID1, ENPP3, CD93, MS4A7, GCSAML,
P2RY14, FFAR4, DIPK2B, FGD5, FAM124B, SIGLEC8, NOSTRIN, RGS6, SLC6A4, SCARA5, FCGR2B, FAM180B, ATP13A5, ITGAL, VENTX, ATP13A4, CP, TIE1, PECAM1, GAPT, SHE, MRC1, SV2B, ESAM, LYVE1,
SGSM1, ANGPT2, RGS22, TACR1, RERG, CD163, SRL, CMA1, MRGPRX2, ARHGEF15, CD34, CASQ2, ACADL, C1QTNF7, LAIR1, CDH5, CLEC1A, MMRN1, GIMAP8, SCN7A, CYTH4, SEMA3G, CD209, CYP3A4, GPR12,
GIMAP1, VWC2, ZNF366
